# Milk thistle extract TTD 00009311

Organism: Homo sapiens
Source: Enrichr library DSigDB
Set type: genes related to a drug: targets, kinase assay hits, perturbation signatures and literature links
Resource: http://tanlab.ucdenver.edu/DSigDB/DSigDBv1.0/

Genes (15):
- LYPLA1 (lysophospholipase 1)
- ALOX5 (arachidonate 5-lipoxygenase)
- EHMT2 (euchromatic histone lysine methyltransferase 2)
- HSD17B10 (hydroxysteroid 17-beta dehydrogenase 10)
- HSPB1 (heat shock protein family B (small) member 1)
- AHR (aryl hydrocarbon receptor)
- MRGPRX1 (MAS related GPR family member X1)
- GFER (growth factor, augmenter of liver regeneration)
- LYPLA2 (lysophospholipase 2)
- CYP3A4 (cytochrome P450 family 3 subfamily A member 4)
- PTGER2 (prostaglandin E receptor 2)
- TDP1 (tyrosyl-DNA phosphodiesterase 1)
- ALDH1A1 (aldehyde dehydrogenase 1 family member A1)
- GMNN (geminin DNA replication inhibitor)
- F2 (coagulation factor II, thrombin)
